Organism: Homo sapiens
Source: ChEA3 tissue library, ovary
Content: genes co-expressed with the factor in samples of this tissue

Co-expressed genes (300):
PPP1CB, UBE2B, MYNN, TRAF6, LAMTOR3, CACUL1, COQ10B, FAM204A, FASTKD2, CRIPT, FBXO3, RAB5A, TBC1D15, COPS2, TMEM60, CLDND1, METTL18, MIER1, ASNSD1, UBE2D3, ARL14EP, VPS26A, TFB2M, CGRRF1, CLDN12,
SMIM30, TRMT10C, TXNL1, SFT2D1, ABI1, SUMO1, MTPAP, ATP6V1D, LAMP2, RAB18, POLR1C, RPF2, ZDHHC6, ING3, PCNP, MDH1, RPS27, THAP1, COMMD3, SNX16, DPY30, MOB4, SEC22B, BROX, ZMYM5,
ATP6V1G1, CNST, MRPS10, NRBF2, POT1, PPIL4, AZIN1, GOLGA7, TCEAL1, CD164, C1GALT1C1, CXADR, LMBRD1, SHOC2, FOXN2, RSL1D1, RPP30, SPTY2D1, CALM2, UBE2N, TM4SF1, GABARAPL2, C6orf62, RAMAC, BCL10,
MRPL47, NANP, NGDN, MAPK1IP1L, NDUFAF4, PRELID3B, MRPL32, SRSF3, DERL2, ARF4, SMNDC1, FAM133B, SRP9, TCEAL9, SLC71A1, SDHAF3, DDX47, STAM, BRIX1, PDSS2, LYSMD3, MRPL44, C14orf119, HSP90AB1, CHP1,
MEAF6, CWC22, TES, RPL15, HNRNPH2, NOP58, GORAB, ATG5, PPP3CA, RNF138, EIF3M, MOSPD1, COMMD6, POGLUT1, GPN1, CEBPZ, RABL3, NAA20, RPP40, PDCD10, WARS2, CDC42, TMEM267, SPCS2, DGUOK,
BTF3L4P2, GSKIP, HIGD1A, NCK1, ECHDC1, ORMDL1, CAPZA1, CFAP36, MTRES1, TMEM230, PAK1IP1, PNRC2, TOB1, CEP20, SHLD3, SYPL1, ARMC8, RRAGB, NMI, MAGOHB, TMEM33, DEDD, KRABD4, MED4, OARD1,
TPRKB, RBM18, CREB1, RP11-544M22.13, TIMM17A, DCP1A, FASTKD5, CCNT2, LRRC75A, PEX3, SARNP, ZMPSTE24, DAD1, PTEN, COA6, DCUN1D1, TMED10, CD58, DAZAP2, BABAM2, ORC5, GNG5, C1D, TMEM14A, BLZF1,
NMD3, STK17B, COX7A2L, ZFAND6, COXFA4, ASF1A, RBX1, YTHDF2, ARFIP1, SELENOF, OSER1, RP11-111K18.1, NAMPT, IQCK, RP11-38C17.1, PRPF38A, API5, ILF2, RINT1, LCMT1, DLD, RP11-762I7.5, PPHLN1, VTA1, ZFR,
PAIP2, LYSET, LIN7C, SFR1, OSGEPL1, GPBP1, INTS7, MARCHF7, SNAP23, YIPF5, PAFAH1B2, ORC3, PPP2R5C, ZNF143, NFE2L2, POLR2K, RBM7, ZNF138, ANKRA2, ACADM, TMEM87A, FASTKD3, YPEL5, NIFK, LAPTM4A,
SRSF10, STXBP3, ATP5PO, IER3IP1, EMC2, TRAPPC13, MMADHC, CNOT9, IMMP2L, KLF10, STMP1, MPC1, PDZD11, DNAJC19, ABITRAM, PLAUR, GTF2B, NT5C3A, SNW1, MTIF3, SF3B6, POLR1F, SDE2, ATP6V0E1, SERPINB8,
SDHD, DERA, WDR43, DRAM2, MED21, UFM1, MRPL50, UBE2A, SEPTIN7, CCDC167, GPR137B, CAPZA2, TCTN3, SKP1, TBC1D23, CNBP, TBK1, SNX6, TMEM59, UBE2V1, RND3, PGGT1B, EXOSC8, RSAD2, TCEAL8,
ATP5MK, PSMD10, ZBTB33, CCDC126, RPL34, SMU1, PPP2R3C, CCNC, NECAP1, EIF1, PPA1, UBXN4, TTC27, RP11-777J24.1, PSMG2, RSL24D1, LSM5, HMGB1, PIAS1, EEF1AKMT2, CGGBP1, GABPA, ARV1, HMGN3, CCDC59

Transcription factor: IKZF5 (IKAROS family zinc finger 5)
